Organism: Canis lupus familiaris
Source: Gene Ontology annotations
Aspect: biological process
Evidence codes: IEA electronic annotation

Genes annotated directly: involved in, IEA (4):
ITGA8 ITGA3 ITGA2 KDM6B

Further genes annotated to more specific terms (3):
- BMP4 (bone morphogenetic protein 4)
- SIX2 (SIX homeobox 2)
- TAF10 (TATA-box binding protein associated factor 10)

GO term: mesodermal cell differentiation
The process in which a relatively unspecialized cell acquires the specialized features of a mesoderm cell.
Identifier: GO:0048333
Synonyms: mesoderm cell differentiation
Parent terms: is a cell differentiation; part of mesoderm formation
Child terms with annotated genes: mesodermal cell fate commitment (1); lateral mesodermal cell differentiation (1); intermediate mesodermal cell differentiation (1)
